Organism: Homo sapiens
Source: miEAA, miRWalk GO mature

microRNAs (68):
hsa-let-7b-5p, hsa-miR-101-3p, hsa-miR-106a-5p, hsa-miR-106b-3p, hsa-miR-106b-5p, hsa-miR-107, hsa-miR-122-5p, hsa-miR-125a-5p, hsa-miR-126-3p, hsa-miR-133a-3p, hsa-miR-133b, hsa-miR-134-5p, hsa-miR-138-5p, hsa-miR-140-5p, hsa-miR-142-3p, hsa-miR-145-5p, hsa-miR-147a, hsa-miR-150-5p, hsa-miR-155-5p, hsa-miR-15a-5p, hsa-miR-15b-5p, hsa-miR-16-5p, hsa-miR-17-5p, hsa-miR-181a-5p, hsa-miR-186-5p,
hsa-miR-18a-5p, hsa-miR-194-5p, hsa-miR-195-5p, hsa-miR-199b-5p, hsa-miR-19a-3p, hsa-miR-200b-3p, hsa-miR-200c-3p, hsa-miR-205-5p, hsa-miR-20a-5p, hsa-miR-20b-5p, hsa-miR-21-5p, hsa-miR-217-5p, hsa-miR-221-3p, hsa-miR-26a-5p, hsa-miR-29b-3p, hsa-miR-29c-3p, hsa-miR-302d-3p, hsa-miR-30a-5p, hsa-miR-30c-5p, hsa-miR-330-3p, hsa-miR-335-5p, hsa-miR-33a-5p, hsa-miR-34a-5p, hsa-miR-34b-3p, hsa-miR-34b-5p,
hsa-miR-361-5p, hsa-miR-372-3p, hsa-miR-373-3p, hsa-miR-378a-3p, hsa-miR-383-5p, hsa-miR-424-5p, hsa-miR-503-5p, hsa-miR-504-5p, hsa-miR-519c-3p, hsa-miR-520g-3p, hsa-miR-520h, hsa-miR-628-3p, hsa-miR-652-3p, hsa-miR-7-5p, hsa-miR-9-5p, hsa-miR-92a-3p, hsa-miR-93-5p, hsa-miR-940

microRNA set: GO0071542 dopaminergic neuron differentiation
